Set: SARS-CoV perturbation; 381 Down Genes from GEN3VA; Human Vero E6 cells; Accession: GSE30589 Platform: GPL570 Entry 1
Species: Homo sapiens
Database: Enrichr library COVID-19 Related Gene Sets 2021
Study: GSE30589
Set type: gene sets from coronavirus studies: infection signatures, host interactors and screen hits
Resource: https://maayanlab.cloud/covid19/

Genes (355):
MRPL42, MECR, PIGF, MAP7D1, CAV1, TMEM243, PSAP, FLOT2, S100A11, PSENEN, PSME3, WDR12, ANP32A, HTRA1, ASL, MSRB2, CDCA8, POLD2, SH3BGRL, COL4A1, LYPD1, SRP9, HAT1, MAD2L1, ISCA2,
DDX1, S100A13, VKORC1, NDUFS3, CENPW, CPLX1, UBE2M, TAF12, PPIB, NQO1, NDUFAF3, YIF1A, BANF1, NDUFA3, G3BP2, MRPL13, PSMD13, HEXB, OAZ1, RBPMS2, NDUFA13, PSMD1, UBE2C, ALAS1, POLR2G,
CD63, AMZ2, DAP3, SERPINI1, NHP2, DLG2, CRYZ, PRKAG1, PRR13, PFN1, DPM3, AHCY, MCRS1, SNRPB, PARK7, ILF2, SMIM20, PSMA2, GSTO1, TTC1, TXNDC17, BRI3, GEMIN2, S100A3, IGFBP6,
GOLT1B, NFU1, PTTG1, LYZ, PSMB8, MSN, BCS1L, RBM42, SLC29A1, UBE2E2, ARL6IP5, CMSS1, STIP1, MARCKSL1, PSMB5, MAGED1, NOP10, ZNHIT1, ERCC6L, NKAP, SRP54, PJA2, FABP5, EPDR1, GPKOW,
CDH16, COPS5, TPRKB, CHCHD4, TK1, TMED2, EXOSC8, CYB561D2, CISD1, HAUS1, ZMAT2, PSME2, AP2M1, SWI5, DHRS11, MIF, TMEM109, PLS3, MRPL46, NUP155, ORMDL2, PPP1R7, DYNLT1, RNASEH2A, DSG2,
DYNLRB2, UBE2L3, DEPDC7, SEC61A1, SPC25, WBP2, AIFM1, GPR160, CRIP1, NDUFAB1, TSPAN6, RHBDD2, PGAM1, RBX1, MOB1A, PHB1, MORF4L1, CDCA3, EBNA1BP2, OLFM4, LIAS, CDC123, HSP90B1, AP1S1, MRPS33,
TGFBI, PTRHD1, FUCA2, PRDX4, MND1, BABAM1, PRDX5, COXFA4, SUPT16H, UBE2A, TMEM260, SPTSSA, TM4SF4, MRPL27, SUCLA2, EMC2, LTA4H, APOM, PBK, NDUFB10, IMMP1L, FKBP9, MIOX, MRPL37, ASNSD1,
ETFA, SEH1L, L3HYPDH, RPA2, HSPB1, PDIA6, TMEM39B, AP1M2, PSMA4, DPP3, NR2C2AP, EXOSC5, DAD1, TAGLN2, CKB, PDLIM1, TMEM33, MPV17, TFPT, CAPG, TSLIG1, OXA1L, BEX1, TMEM14A, TMEM208,
ACOT13, SRM, SNRPD2, CHMP5, EPCAM, TMEM258, CDC20, PRPS1, SUB1, HYOU1, APOO, FAM216A, TMEM126A, CHMP4A, SDC2, PPP2R1A, LGALS1, PDIA5, GALNT7, LCMT1, RRM1, CRYAB, MAGOH, ERI3, TSTD1,
ATP6V0E2, ATP6V1C1, DLGAP5, PSMD10, CD81, PLD3, EIF2S3, CSDE1, TUBB, DCXR, HCCS, SNRPG, SAR1A, NRBP1, SLC25A11, COX7A2, GNPDA2, SLC25A39, ACIN1, CRIP2, TSPAN31, COPRS, SLC22A11, SF3A2, PGRMC1,
ASF1A, MAGT1, LSM7, GINS1, ACAT2, SARNP, NME1, ATP6V1D, SGCE, OST4, DYNLL1, NDUFS2, RAB2B, KPNA2, DHCR24, ARFIP1, KHDC1, LAMTOR2, CCDC124, MTX2, CNOT10, BNIP3L, YPEL5, PRKACA, HMGB3,
UBLCP1, UBE2S, HMGB1, TMEM205, TUBA3D, UBE2N, MRPL34, PA2G4, WDR77, TCEAL8, TIPIN, DPY30, SERPINH1, MRPL24, TIMP1, EMC4, PSMB6, AKR7A3, ISCU, GYS1, BFAR, CKS1B, VPS72, NDC80, M6PR,
ACSL5, HLA-DMA, IDH3B, ATP6V1E1, UQCRC1, ZNHIT3, RABAC1, ARHGDIA, ROMO1, CFL2, LSM2, PLGRKT, ATRAID, ATP6V0D1, MRPS9, CHRDL1, TMX1, ARMCX6, LAMTOR5, DNER, PSMB3, GPX1, MRPL2, SLAIN1, KIF20A,
GGPS1, PPT1, DERA, GMPR2, NDUFAF2, DDX18, SH3BGRL3, STK39, PFDN2, SMCO4, CUTA, MMP10, COTL1, CDC26, GTF2E1, HSP90AB1, TMEM14B, SEC11A, TEX30, CCND1, BUB1B, VAMP3, PDZK1IP1, VAMP8, PRC1,
NUF2, MCUR1, CIB1, GLRX5, CIDEB
